Organism: Homo sapiens
Source: Harmonizome dataset GO Biological Process Annotations 2023
Set type: biological process
Association: gene-biological process associations from curated gene annotations
Measurement: association by literature curation

Genes (16):
- FUCA1 (alpha-L-fucosidase 1)
- HYAL1 (hyaluronidase 1)
- GUSB (glucuronidase beta)
- GLB1 (galactosidase beta 1)
- CD44 (CD44 molecule (IN blood group))
- CEMIP2 (cell migration inducing hyaluronidase 2)
- HYAL2 (hyaluronidase 2)
- GNS (glucosamine (N-acetyl)-6-sulfatase)
- IDUA (alpha-L-iduronidase)
- FGF2 (fibroblast growth factor 2)
- SPAM1 (sperm adhesion molecule 1)
- IDS (iduronate 2-sulfatase)
- TGFB1 (transforming growth factor beta 1)
- HYAL4 (hyaluronidase 4)
- CEMIP (cell migration inducing hyaluronidase 1)
- SGSH (N-sulfoglucosamine sulfohydrolase)

Gene list: glycosaminoglycan catabolic process
The chemical reactions and pathways resulting in the breakdown of glycosaminoglycans, any one of a group of polysaccharides that contain amino sugars. (Gene Ontology, GO_0006027)
Link: http://amigo.geneontology.org/amigo/term/GO_0006027
